# 15120960-Table2

Organism: Homo sapiens
Source: Enrichr library GeneSigDB
Set type: gene signatures transcribed from tables of published papers
Resource: https://pubmed.ncbi.nlm.nih.gov/22110038/

Genes (37):
- AL929021.1
- ALAS1 (5'-aminolevulinate synthase 1)
- ANLN (anillin, actin binding protein)
- AURKA (aurora kinase A)
- BUB1 (BUB1 mitotic checkpoint serine/threonine kinase)
- CDC20 (cell division cycle 20)
- CDC25C (cell division cycle 25C)
- CDT1 (chromatin licensing and DNA replication factor 1)
- CKS2 (CDC28 protein kinase regulatory subunit 2)
- CUL1 (cullin 1)
- ECT2 (epithelial cell transforming 2)
- FAM76B (family with sequence similarity 76 member B)
- H2-K1
- H2AC4 (H2A clustered histone 4)
- H2AX (H2A.X variant histone)
- HIST2H3B
- HMGN1 (high mobility group nucleosome binding domain 1)
- IFNAR2 (interferon alpha and beta receptor subunit 2)
- ITGB7 (integrin subunit beta 7)
- JUND (JunD proto-oncogene, AP-1 transcription factor subunit)
- KIF22 (kinesin family member 22)
- KPNA2 (karyopherin subunit alpha 2)
- MAPRE1 (microtubule associated protein RP/EB family member 1)
- MTHFD2 (methylenetetrahydrofolate dehydrogenase (NADP+ dependent) 2, methenyltetrahydrofolate cyclohydrolase)
- NCDN (neurochondrin)
- NEK2 (NIMA related kinase 2)
- ORC5 (origin recognition complex subunit 5)
- PRC1 (protein regulator of cytokinesis 1)
- PTTG1 (PTTG1 regulator of sister chromatid separation, securin)
- SMG5 (SMG5 nonsense mediated mRNA decay factor)
- SYNCRIP (synaptotagmin binding cytoplasmic RNA interacting protein)
- TCF19 (transcription factor 19)
- TIMP2 (TIMP metallopeptidase inhibitor 2)
- TNNC1 (troponin C1, slow skeletal and cardiac type)
- TRAFD1 (TRAF-type zinc finger domain containing 1)
- UCK1 (uridine-cytidine kinase 1)
- ZSCAN21 (zinc finger and SCAN domain containing 21)

Study: PMID:15120960
